GO term: glucuronosyl-N-acetylgalactosaminyl-proteoglycan 4-beta-N-acetylgalactosaminyltransferase activity
Species: Homo sapiens
Database: Gene Ontology annotations
Description: Catalysis of the reaction: D-glucuronyl-N-acetyl-1,3-beta-D-galactosaminylproteoglycan + UDP-N-acetylgalactosamine = N-acetyl-D-galactosaminyl-1,4-beta-D-glucuronyl-N-acetyl-1,3-beta-D-galactosaminylproteoglycan + UDP.
Identifier: GO:0047238
Synonyms: glucuronyl-N-acetylgalactosaminylproteoglycan 4-beta-N-acetylgalactosaminyltransferase activity; glucuronyl-N-acetylgalactosaminylproteoglycan beta-1,4-N-acetylgalactosaminyltransferase activity; N-acetylgalactosaminyltransferase II activity
Parent terms: is a acetylgalactosaminyltransferase activity
Aspect: molecular function
Evidence codes: IBA biological aspect of ancestor; IDA direct assay; IEA electronic annotation; TAS traceable author statement

Genes annotated directly (5):
- CHPF (chondroitin polymerizing factor): enables, IDA PMID:12761225
- CHSY1 (chondroitin sulfate synthase 1): enables, IDA PMID:11514575; TAS; IEA; IBA
- CHSY3 (chondroitin sulfate synthase 3): enables, IDA PMID:12907687; IDA PMID:41298522; IEA; IBA
- CSGALNACT1 (chondroitin sulfate N-acetylgalactosaminyltransferase 1): enables, IDA PMID:12163485; TAS; IBA; IEA
- CSGALNACT2 (chondroitin sulfate N-acetylgalactosaminyltransferase 2): enables, TAS; IBA; IEA

Shown not to apply (1):
- CHPF2 (chondroitin polymerizing factor 2): enables, IDA PMID:41298522; IBA
